Organism: Caenorhabditis elegans
Source: WormBase anatomy annotations

Genes expressed here (15):
- mab-23 (DM domain-containing protein mab-23): uncertain, WBPaper00005463
- smp-1 (Sema domain-containing protein;Semaphorin-1A): WBPaper00005258
- unc-68 (Ryanodine receptor): uncertain, WBPaper00005595
- tni-3 (Troponin I 3): WBPaper00006358
- egl-5 (Homeobox protein egl-5): WBPaper00003426
- myo-3 (Myosin-3): uncertain, WBPaper00001014
- itr-1 (Inositol 1,4,5-trisphosphate receptor itr-1): WBPaper00026608
- lev-11 (Levamisole resistant protein 11;Tropomyosin;Tropomyosin isoforms a/b/d/f;Tropomyosin isoforms c/e): WBPaper00002237
- unc-45 (UNC-45/Cro1/She4 central domain-containing protein): WBPaper00003891
- gsa-1 (Guanine nucleotide-binding protein G(s) subunit alpha): WBPaper00002864
- unc-15 (Paramyosin): uncertain, WBPaper00001014
- etr-1 (RRM domain-containing protein): WBPaper00003747
- plx-1 (Sema domain-containing protein): WBPaper00013415
- unc-38 (Acetylcholine receptor subunit alpha-type unc-38): uncertain, WBPaper00029114
- unc-103 (Cyclic nucleotide-binding domain-containing protein;Potassium voltage-gated channel unc-103): uncertain, WBPaper00027020

Structure: posterior oblique muscle
specialized muscle in the male.
Identifier: WBbt:0005823
Parent terms: is a oblique male muscle
